Organism: Drosophila melanogaster
Source: Alliance of Genome Resources disease annotations
Evidence codes: IEA electronic annotation

Associated genes (1):
- Glut1 (Glucose transporter 1): implicated via orthology, IEA based on SLC2A1 (Hsa)

Disease: glucose transporter type 1 deficiency syndrome 2
A dystonia characterized by paroxysmal exercise-induced dyskinesia involving transient abnormal involuntary movements in the exercised limbs that has material basis in heterozygous mutation in the SLC2A1 gene on chromosome 1p34.
Identifier: DOID:0090045
Synonyms: childhood-onset GLUT1 deficiency syndrome 2; dystonia 18; DYT18; GLUT1 deficiency syndrome 2; GLUT1DS2; PAROXYSMAL EXERCISE-INDUCED DYSKINESIA WITH OR WITHOUT EPILEPSY AND/OR HEMOLYTIC ANEMIA
Parent terms: is a autosomal dominant disease; is a glucose transporter type 1 deficiency syndrome; is a dystonia
